STK24 human kinase ARCHS4 coexpression
Homo sapiens, Enrichr library ARCHS4 Kinases Coexp

Set type: genes whose expression correlates most with the named gene across public RNA-seq samples
Resource: http://amp.pharm.mssm.edu/archs4

Genes (299):
SFN, ACIN1, CHMP4B, DIAPH1, CERS3, CAST, PKP3, P4HB, REXO1, UPF1, TRIM28, RNPEP, LASP1, ZFAND3, SBNO2, SLC71A2, MYO1D, RAB5B, B4GALT5, HNRNPD, ATXN1L, SAP30L, HNRNPUL2-BSCL2, GLYR1, TRIP12,
STRN, SSRP1, ESRP1, MAML1, ANKRD13A, TNIP1, HDGF, DAZAP1, EMP1, SCAF1, GPBP1L1, NCCRP1, CNOT12, ATP1A1, TMBIM1, INF2, RAD23B, CTDNEP1, ARHGEF18, UBE2Z, LRP10, USP7, AADACL2, ERF, PTPN12,
ITPR3, ATXN7L3, SLC7A1, SF1, CNOT11, RCC2, KLF13, TM9SF3, GJA1, BAIAP2L1, WDR26, LSR, PLCB3, YKT6, UBTF, U2AF2, TRIM25, CARM1, SERPINB13, NCK2, STAT6, RPS6KA1, MAL2, DNAJC5, UBP1,
SERPINB5, ISY1-RAB43, MYO1E, TRAF7, SND1, PTPN1, KIF13A, MAP2K1, WFDC5, ARHGEF35, LCE6A, KDM2A, PPP6R1, ARHGEF16, HNRNPUL2, TMEM54, ATXN2L, ADTRP, RAPGEF1, GALNT3, BAZ2A, FOSL2, PTBP1, CMPK1, LCE1E,
SH3BP1, MGAT4B, TRAPPC10, AKT1, KDM5C, PERP, CTDSP1, IRF6, RAB35, TMOD3, EPPK1, HNRNPL, CAPNS1, FAM120A, GCN1, PI4K2B, TMEM250, CAB39, PCDH1, ENDOU, DCAF15, KPNB1, SH3D19, MOGS, POF1B,
GJB3, SENP3, MTMR1, SP1, NIBAN2, ANO6, KRT77, VASP, RAC1, SDCBP2, WDR1, ADIPOR2, RARG, HIRA, TCF20, UBE2E1, GANAB, ZDHHC3, FAM25G, UBE3C, SPINT1, NFE2L1, CANT1, UBE2Q1, GATAD2A,
LMNB1, FLII, USP12, CHD8, SEC16A, CSK, ZDHHC7, ITPRID2, CRYBG1, FLNB, MAPKAPK2, PPL, CTDSP2, OSBP, CSTA, LSM14A, TPM4, ZFP91, RNPEPL1, ZNF185, F11R, ILRUN, CTNNBIP1, APH1A, GAK,
ZBTB7B, TJP2, DNM2, PPP4R3A, PATL1, RAPGEFL1, PTBP3, LAMP1, HNRNPUL1, HNRNPAB, PBX2, MGAT5, ACTN4, CBLC, KCMF1, PACSIN2, MCL1, IPO7, SH3RF2, YAP1, MLEC, KLF16, EIF3B, PRPF19, ERGIC1,
ADGRF4, B3GNT3, DSG1, KIAA2013, DSC3, TFDP1, CTNND1, NHSL3, KPRP, SMARCD2, FAM168B, RPL28, CNOT1, ATP11B, SACK1G, ABCC1, ESYT2, KPLCE, RRBP1, GNA13, UBALD2, SZRD1, STRN4, FERMT1, ADAR,
IQGAP1, TET3, MYO9B, TAP2, NACC1, SEPTIN9, RPL12, SH3BP5L, MTPN, MARK2, AGFG1, DSG2, CTDP1, ELMO3, GALNT1, IPO8, CAPN1, SMAD3, NOP9, ZDHHC20, LMNB2, TAF15, ASXL2, ITPKC, TCF3,
PICALM, STK24P1, CPSF7, AXIN1, SPINDOC, TGFB1, SLK, KHNYN, MKNK2, ARHGDIA, NUFIP2, TRIM29, DLST, PCBP1, ZNRF2, TLN1, PARP4, HNRNPA3, LAD1, IFFO2, MINK1, NET1, NELFB, CHTF8, SEL1L3,
N4BP1, ZDHHC5, PABPC4, FURIN, DSP, KHSRP, CD9, RCOR1, MCMBP, SUPT6H, GSK3B, AQP3, EEF2, CLEC2A, TPT1, ANXA11, ST14, MBD2, RPS6KA4, PDLIM1, MYH9, PABPC1, ARHGEF2, GNB1
